negative regulation of JUN kinase activity (GO:0043508)
Drosophila melanogaster, FlyEnrichr library GO Biological Process GeneRIF

Set type: genes linked to the term through PubMed papers that mention both

Genes (19):
Ack Akt Atg9 ato Cdc42 dap Dredd E(z) eya Jra kay nmo puc raw Skp2 mTor Traf6 Vha55 wg
